GO2001214 positive regulation of vasculogenesis
Homo sapiens, miEAA, miRWalk GO mature

microRNAs (18):
hsa-let-7e-5p hsa-miR-106b-5p hsa-miR-125a-5p hsa-miR-125b-5p hsa-miR-1301-3p hsa-miR-130b-3p hsa-miR-148b-3p hsa-miR-193b-3p hsa-miR-19b-3p hsa-miR-23b-3p hsa-miR-24-3p hsa-miR-26a-5p hsa-miR-26b-5p hsa-miR-296-3p hsa-miR-31-5p hsa-miR-328-3p hsa-miR-335-5p hsa-miR-9-5p
